rno-miR-28-5p
Rattus norvegicus, miRDB v6.0

Method: targets predicted by MirTarget, scored from 50 to 100; a score above 80 is most likely real

Predicted targets, score 80 to 90 (15):
- Naa60 (N(alpha)-acetyltransferase 60, NatF catalytic subunit)
- Dpysl4 (dihydropyrimidinase-like 4)
- Cp (ceruloplasmin)
- Trpc4ap (transient receptor potential cation channel, subfamily C, member 4 associated protein)
- Pdk1 (pyruvate dehydrogenase kinase 1)
- Shprh (SNF2 histone linker PHD RING helicase)
- 6030498E09Rikl (RIKEN cDNA 6030498E09 gene like)
- Ndrg2 (NDRG family member 2)
- Akr1c3l1 (aldo-keto reductase family 1 member C3-like 1)
- Rce1 (Ras converting CAAX endopeptidase 1)
- Kcnj6 (potassium inwardly-rectifying channel, subfamily J, member 6)
- Tmem127 (transmembrane protein 127)
- Cd2bp2 (Cd2 (cytoplasmic tail) binding protein 2)
- Gpm6a (glycoprotein m6a)
- Tmem260 (transmembrane protein 260)

Predicted targets, score 90 to 100 (4):
- Cxcl13 (C-X-C motif chemokine ligand 13)
- En2 (engrailed homeobox 2)
- Garre1 (granule associated Rac and RHOG effector 1)
- Tns3 (tensin 3)
